Organism: Sus scrofa
Source: Gene Ontology annotations
Aspect: biological process
Evidence codes: IEA electronic annotation

Genes annotated directly (1):
- TRPC3 (transient receptor potential cation channel subfamily C member 3): involved in, IEA

GO term: positive regulation of cardiac muscle hypertrophy in response to stress
Any process that activates or increases the frequency, rate or extent of cardiac muscle hypertrophy in response to stress.
Identifier: GO:1903244
Synonyms: up regulation of cardiac muscle hypertrophy in response to stress; up-regulation of cardiac muscle hypertrophy in response to stress; upregulation of cardiac muscle hypertrophy in response to stress
Parent terms: is a positive regulation of cardiac muscle hypertrophy; is a positive regulation of cardiac muscle adaptation; is a regulation of cardiac muscle hypertrophy in response to stress
Regulates: positively regulates cardiac muscle hypertrophy in response to stress
